Organism: Homo sapiens
Source: ChEA3 tissue library, upper GI
Content: genes co-expressed with the factor in samples of this tissue

Co-expressed genes (300):
TRPM8, TPTE2P2, RP11-484L7.2, HAGH, AP1B1P1, PRORY, SHC1P2, MGAT4C, CEACAMP3, SHISA2, OR4K11P, OPN5, TPTE2P3, RPL23AP8, SLC38A5, NAA11, ZNF774, DEFB124, RP11-249L12.1, SLC35G6, RP11-959F10.5, GSTO2, ZNF665, HTN1, PNLIPRP1,
MCF2L2, SLC1A6, RPL36, GRAMD4P3, RNFT2, COXFA4, IL3, NEUROD2, HAUS3, TOMM7, RPL17P19, UBTFL11, RNF125, UQCR11, MMACHC, VENTX, RPS28, GALNT9, GJD4, RP3-476K8.4, STXBP6, BCORP1, UBA52, REXO1L1P, KBTBD6,
PPP1R42, P2RX5-TAX1BP3, LYRM4, FAM217B, HMGN5, ST8SIA1, CATSPERG, XK, ALDH1L1, RPL18, CNKSR3, SNX22, GPR137C, SHISA9, CH17-258A22.4, KIF6, FAM9C, PTCD1, SWSAP1, RGS10, EIF4E, NHSL1, AS3MT, RPLP0P2, SLC35F4,
NPM1P36, USP49, TCAF2, PCDHA4, ZSCAN23, NDUFA9, AKR1D1, CLEC4E, ELOC, TBCA, RP11-286N22.8, MRPL43, NDUFA7, DNAJC12, FEZ2, HOOK3, AP1M1, ZNF519, KCNV1, NOVA1, GHR, NTRK1, SRP14, ASB4, MAB21L3,
ARHGAP28, ARMCX1, SERF2, NACA4P, ZNF493, WDPCP, SLC14A1, BHLHE22, DRAXIN, AC073333.1, NCAM2, TLL2, GPX1, RPS4X, RP5-1000K24.2, GADL1, PPP5D1P, TSPAN5, CCDC169, MED15P9, SMIM19, ZNF382, NDUFC2, TNIP3, HDAC2,
HAUS8, RPS13, TCF21, NREP, TM2D3, TUBGCP4, NCMAP, ZNF568, DACT3, MTRNR2L12, SNRPD1, ZBTB25, ADIPOQ, IGHVII-30-43, RP1-223H12.5, ICA1L, BCL2L2-PABPN1, RP3-499B10.3, OLA1P3, RCVRN, SLC2A11, SVBP, FRRS1L, HOXA5, CYSLTR1,
UQCRHL, NFE2, SLC35E3, IL17D, SLC7A14, CCDC122, RPL34, ITK, PDZD11, RP11-12A20.7, FAM204A, BEX3, LENG9, HFM1, FAU, MORN3, CFAP69, ST8SIA2, KLHL7, CA5A, RBBP8, ERG28, TIMM9, GPC2, ATP5MJ,
PIN1, FOXL2NB, BOLA2, SYT12, SCD5, SH2D7, RPS25, MAGEA10, NANOG, TNFRSF9, HLA-DQA1, MRPL42, MMS22L, PDGFRL, ETFB, CDH4, AP4S1, CDH7, ELOB, SNCA, ATP6V1G1, CCR4, SPINK9, HVCN1, FAM221A,
SLC12A5, ATP5ME, GRIK2, MED4, SPATA6L, ADCY10P1, OPHN1, DCTN6, SNRPB2, GNG11, ADGRE2, AC008565.1, HBD, RPS6KA5, RPL31, OAF, ATP5MG, ASTN2, ADAMTS4, ZSCAN30, KCNE4, AP006285.1, AP006285.2, RAB9B, RAB23,
SOSTDC1, RAD9B, OR4N3P, RP11-468E2.4, GLB1L2, ANKS3, EPHX4, CCDC74BP1, RPS15, ARHGAP15, AC063976.7, BAZ2B, INTU, ZC3H11D, GYG2P1, CYP1A2, RBIS, CCDC152, PTPN7, SNRPN, RGPD1, TMEM78, RPL15, ZNF285, RBX1,
RP4-552O12.1, HIF3A, METTL21A, XAF1, RP11-119H12.1, SUB1, IFT81, TIMM8B, FBXO48, POLR3K, SLC25A48, GABRA3, GPR37L1, IGDCC4, RPS27A, C11orf58, KLHL32, RP11-386I23.1, BNIP3L, SEC61B, ADAM32, CD226, PCDHGA5, ELAVL3, ZBTB8B,
LPIN3, MOBP, SHISA3, TCF4, TAL1, FCRL5, ORAI2, SLITRK5, KIR3DX1, CTD-2192J16.17, HCAR1, RP11-749H20.3, SPACA3, TVP23A, NOPCHAP1, ZNF577, RPS15A, SSTR2, BLMH, RPAP2, AIG1, SAMD11, HAVCR2, ACSM2A, ZDHHC24

Transcription factor: TCF23 (transcription factor 23)
